Organism: Rattus norvegicus
Source: Gene Ontology annotations
Aspect: cellular component
Evidence codes: IBA biological aspect of ancestor; IDA direct assay; IEA electronic annotation; ISO sequence orthology; ISS sequence or structural similarity

Genes annotated directly (10):
- Diaph3 (diaphanous-related formin 3): is active in, ISO
- Lcp1 (lymphocyte cytosolic protein 1): located in, IEA; ISO
- Pls3 (plastin 3): is active in, IBA
- Marcks (myristoylated alanine rich protein kinase C substrate): is active in, IBA | located in, ISO
- Flna (filamin A): located in, ISO
- Cryab (crystallin, alpha B): located in, IDA PMID:10625651
- Rflna (refilin A): located in, ISO
- Rflnb (refilin B): is active in, IBA | located in, ISO
- Micall2 (MICAL-like 2): colocalizes with, ISS | located in, ISO
- Vil1 (villin 1): located in, ISO

Further genes annotated to more specific terms (97):
Ppp1r12b, Fhod1, Ilk, Myh10, Fhl3, Xirp1, Bloc1s6, Ablim1, Acta2, Xirp2, Actb, Septin7, Pstpip1, Hnrnpl, Cfl1, Rai14, Cyba, Tpm3, Myl9, Vangl2, Prickle4, Myh14, Tpm4, Pxn, Septin11,
Trip6, Lpp, Pgm5, Actn3, Enah, Afap1, Pdlim7, Dlc1, Tlnrd1, Coro1b, Evl, Sorbs1, Vcl, Ptk2, Dixdc1, Ablim3, Myh7, Pdlim1, Fscn1, Fermt2, Actn2, Gas2l2, Amot, Asb2, Flnb,
Gas2l1, Ppp1r12c, Prkcz, Mlph, Nebl, Mprip, Tmsb15b2, Fam107a, Filip1, Palld, Sh2b2, Mylk, Ppp1r12a, Sipa1l3, Dst, Myh11, Pdlim3, Nox4, Ror1, Myl12b, Septin9, Fblim1, Tpm1, Pdlim5, Cttn,
Dstl1, Limch1, Pdlim4, Luzp1, Zyx, Daam1, Mst1r, Synpo, Myh9, Lima1, Actn4, Tek, Actn1, Synpo2, Dctn4, Myh6, Pdlim2, Shroom4, Cnn2, Septin5, Cald1, Acta1

GO term: actin filament bundle
An assembly of actin filaments that are on the same axis but may be oriented with the same or opposite polarities and may be packed with different levels of tightness.
Identifier: GO:0032432
Parent terms: is a cellular anatomical structure; part of actin cytoskeleton
Child terms with annotated genes: actin rod (1); contractile actin filament bundle (98)
